Organism: Macaca mulatta
Source: Gene Ontology annotations
Aspect: biological process
Evidence codes: IBA biological aspect of ancestor; IEA electronic annotation

Genes annotated directly (4):
- SLC37A1 (solute carrier family 37 member 1): involved in, IEA; IBA
- SLC37A4 (solute carrier family 37 member 4): involved in, IBA
- LOC114669760: involved in, IBA
- SLC37A2 (solute carrier family 37 member 2): involved in, IEA; IBA

GO term: glucose-6-phosphate transport
The directed movement of glucose-6-phosphate into, out of or within a cell, or between cells, by means of some agent such as a transporter or pore. Glucose-6-phosphate is a monophosphorylated derivative of glucose with the phosphate group attached to C-6.
Identifier: GO:0015760
Parent terms: is a hexose phosphate transport
